# MAGEA11

Organism: Homo sapiens
Source: miEAA, miRTarBase mature

microRNAs (1):
- hsa-miR-26b-5p
